Disease: adrenal carcinoma
Species: Xenopus tropicalis
Database: Alliance of Genome Resources disease annotations
Description: An adrenal cancer that is located in the cortex (steroid hormone-producing tissue) of the adrenal gland and that has material basis in abnormally proliferating cells derives from epithelial cells.
Identifier: DOID:3950
Synonyms: carcinoma of the adrenal gland
Parent terms: is a carcinoma; is a adrenal gland cancer
Evidence codes: IEA electronic annotation

Associated genes (1):
- ptn (pleiotrophin): implicated via orthology, IEA based on PTN (Hsa)
